Organism: Rattus norvegicus
Source: Rat Genome Database disease ontology annotations
Evidence codes: ISO sequence orthology

Genes annotated directly (3):
- Fgfr1 (Fibroblast growth factor receptor 1): ISO PMID:22199241
- Elovl4 (ELOVL fatty acid elongase 4): ISO from CTD; ISO from OMIM; ISO from ClinVar PMID:15557430
- Abca4 (ATP binding cassette subfamily A member 4): ISO from ClinVar PMID:10090887

Disease: Stargardt disease 3
A stargardt disease that is characterized by macular pigmentary changes and yellow flecks and macular retinal pigment epithelium defects and has material basis in heterozygous mutation in the ELOVL4 gene on chromosome 6q14.
Identifier: DOID:0061238
Synonyms: Macular dystrophy, autosomal dominant, chromosome 6-linked,; Macular dystrophy with flecks, type 3; Stargardt-Like Macular Dystrophy, Autosomal Dominant; STGD3
Parent terms: is a Stargardt disease
